Organism: Danio rerio
Source: ZFIN single-gene phenotypes, by affected structure or process
Aspect: zebrafish anatomy

Genes whose perturbation gives this phenotype (4):
- vangl2 (VANGL planar cell polarity protein 2): (neuromast hair cell whorled) vangl2<m209/m209> ZDB-PUB-190907-3; (positional polarity) vangl2<m209/m209> ZDB-PUB-190907-3; (establishment of cell polarity disrupted) vangl2<m209/m209> ZDB-PUB-190907-3; 2 more
- scrib (scribble planar cell polarity protein): (neuromast hair cell disoriented) scrib<rw468/rw468> ZDB-PUB-190907-3; (hair cell decreased amount) scrib<rw468/rw468> ZDB-PUB-190907-3; (oriented) scrib<rw468/rw468> ZDB-PUB-190907-3; 1 more
- gpc4 (glypican 4): (neuromast hair cell disoriented) gpc4<fr6/fr6> ZDB-PUB-190907-3; (positional polarity) gpc4<fr6/fr6> ZDB-PUB-190907-3
- atoh1a (atonal bHLH transcription factor 1a): (neuromast hair cell absent) WT + CRISPR2-atoh1a + CRISPR3-atoh1a ZDB-PUB-190907-3; (cuticular plate absent) WT + CRISPR2-atoh1a + CRISPR3-atoh1a ZDB-PUB-190907-3

Phenotype: anterior-posterior polarized posterior lateral line neuromast
Posterior lateral line neuromast where the paired hair cells are polarized along the anterior-posterior body axis. Deposited by the primary lateral line primordium.
Identifier: ZFA:0005920
Parent terms: is a posterior lateral line neuromast; is a anterior-posterior polarized neuromast
